RMDN2 (Homo sapiens): relations recorded in MSigDB transcription factor motif sets

RMDN2 has its expression controlled by AR; JUN; PITX2.